# PMC10584331__F2

Organism: Homo sapiens
Source: Harmonizome dataset PFOCR Pathway Figure Associations 2024
Set type: pathway
Association: protein-pathway associations extracted from figures in published literature
Measurement: association by literature curation

Reverse of liver fibrosis by inducing ferroptosis by bioactivated compounds in HSCs (Pathway Figure Optical Character Recognition, )

Genes (8):
- BAP1 (BRCA1 associated deubiquitinase 1)
- FGF21 (fibroblast growth factor 21)
- GPX4 (glutathione peroxidase 4)
- GSR (glutathione-disulfide reductase)
- GSS (glutathione synthetase)
- NCOA4 (nuclear receptor coactivator 4)
- TF (transferrin)
- ZFP36 (ZFP36 zinc finger CCCH-type)

Study: PMC10584331
Link: https://pfocr.wikipathways.org/figures/PMC10584331__F2.html
